Set: ZNF223
Species: Homo sapiens
Database: Enrichr library BioPlex 2017
Set type: proteins that physically interact with the named protein or belong to its complex
Resource: http://bioplex.hms.harvard.edu/

Genes (19):
ANKRD52, CENPB, EHMT2, HAUS4, HECTD1, HERC1, MTCL1, PPM1G, STRIP1, STRN4, TRIM26, TRIM28, TRIM39, TRIM41, ZNF284, ZNF430, ZNF644, ZNF714, ZNF92
